Category: Transmembrane transport: ion channel
Species: Caenorhabditis elegans
Database: WormCat

Genes (9):
- unc-8 (Degenerin unc-8)
- pbo-5 (Proton-gated ion channel subunit pbo-5)
- ZK185.5 (Cation efflux protein cytoplasmic domain-containing protein)
- unc-77 (Sodium leak channel NALCN)
- pbo-6 (Proton-gated ion channel subunit pbo-6)
- pezo-1 (Piezo-type mechanosensitive ion channel component 1)
- ced-11 (Protein ced-11)
- flr-1 (amiloride-sensitive sodium channel family protein)
- deg-1 (Degenerin deg-1)
